GO term: bile acid and bile salt transport
Species: Pseudomonas aeruginosa PAO1
Database: Gene Ontology annotations
Description: The directed movement of bile acid and bile salts into, out of or within a cell, or between cells, by means of some agent such as a transporter or pore.
Identifier: GO:0015721
Parent terms: is a lipid transport; is a monocarboxylic acid transport; is a organic hydroxy compound transport
Aspect: biological process
Evidence codes: IBA biological aspect of ancestor; IEA electronic annotation

Genes annotated directly (3):
- PA5159 (multidrug resistance protein): involved in, IBA
- PA5160 (drug efflux transporter): involved in, IEA
- alg44 (alginate biosynthesis protein Alg44): involved in, IBA
